Organism: Homo sapiens
Source: Enrichr library BioPlex 2017
Set type: proteins that physically interact with the named protein or belong to its complex
Resource: http://bioplex.hms.harvard.edu/

Genes (24):
- DHX8 (DEAH-box helicase 8)
- KIAA1143 (KIAA1143)
- SNIP1 (Smad nuclear interacting protein 1)
- TSSC4 (tumor suppressing subtransferable candidate 4)
- DVL3 (dishevelled segment polarity protein 3)
- LZTS2 (leucine zipper tumor suppressor 2)
- PPIE (peptidylprolyl isomerase E)
- YJU2 (YJU2 splicing factor homolog)
- SYF2 (SYF2 pre-mRNA splicing factor)
- PRCC (proline rich mitotic checkpoint control factor)
- SNRPG (small nuclear ribonucleoprotein polypeptide G)
- PLRG1 (pleiotropic regulator 1)
- SNRPE (small nuclear ribonucleoprotein polypeptide E)
- RALYL (RALY RNA binding protein like)
- NKAPD1 (NKAP domain containing 1)
- WDR83 (WD repeat domain 83)
- SNRPF (small nuclear ribonucleoprotein polypeptide F)
- ELAVL2 (ELAV like RNA binding protein 2)
- PNN (pinin, desmosome associated protein)
- USB1 (U6 snRNA biogenesis phosphodiesterase 1)
- SNRPA1 (small nuclear ribonucleoprotein polypeptide A')
- PRPF19 (pre-mRNA processing factor 19)
- ZC3H18 (zinc finger CCCH-type containing 18)
- SNRPN (small nuclear ribonucleoprotein polypeptide N)

Gene set: CRNKL1
